# mesoderm development

Organism: Homo sapiens
Source: Gene Ontology annotations
Aspect: biological process
Evidence codes: IDA direct assay; IEA electronic annotation; ISS sequence or structural similarity; NAS non-traceable author statement; TAS traceable author statement

The process whose specific outcome is the progression of the mesoderm over time, from its formation to the mature structure. The mesoderm is the middle germ layer that develops into muscle, bone, cartilage, blood and connective tissue.

Genes annotated directly (22):
- TIE1 (tyrosine kinase with immunoglobulin like and EGF like domains 1): involved in, TAS PMID:7596437
- BMX (BMX non-receptor tyrosine kinase): involved in, TAS PMID:9520419
- BTK (Bruton tyrosine kinase): involved in, TAS PMID:8013627
- TCF15 (transcription factor 15): involved in, TAS PMID:8041747
- GDF11 (growth differentiation factor 11): involved in, TAS PMID:10075854
- HCK (HCK proto-oncogene, Src family tyrosine kinase): involved in, TAS PMID:3453117
- NOG (noggin): involved in, IDA PMID:8752214; IEA
- TBXT (T-box transcription factor T): involved in, TAS PMID:8963900
- FOXC2 (forkhead box C2): involved in, NAS PMID:8674414
- TBX1 (T-box transcription factor 1): involved in, ISS
- SMAD2 (SMAD family member 2): involved in, IEA
- VEGFA (vascular endothelial growth factor A): involved in, ISS
- SECTM1 (secreted and transmembrane 1): involved in, TAS PMID:9480746
- HES7 (hes family bHLH transcription factor 7): involved in, NAS PMID:11260262
- MEST (mesoderm specific transcript): involved in, TAS PMID:9158153
- IKZF3 (IKAROS family zinc finger 3): involved in, TAS PMID:10552935; IEA
- BMP4 (bone morphogenetic protein 4): involved in, IDA PMID:8752214
- IKZF1 (IKAROS family zinc finger 1): involved in, TAS PMID:8543809; IEA
- TBX6 (T-box transcription factor 6): involved in, TAS PMID:9933572; IEA
- MESD (mesoderm development LRP chaperone): involved in, NAS PMID:11247670
- JAK2 (Janus kinase 2): involved in, TAS PMID:9590174
- ZIC3 (Zic family zinc finger 3): involved in, IEA

Further genes annotated to more specific terms (42):
- SMIM43 (small integral membrane protein 43)
- TBX19 (T-box transcription factor 19)
- TBX3 (T-box transcription factor 3)
- AHDC1 (AT-hook DNA binding motif containing 1)
- NOMO3 (NODAL modulator 3)
- ITGB4 (integrin subunit beta 4)
- FGFR2 (fibroblast growth factor receptor 2)
- CRB2 (crumbs cell polarity complex component 2)
- MESP2 (mesoderm posterior bHLH transcription factor 2)
- APELA (apelin receptor early endogenous ligand)
- TRIM15 (tripartite motif containing 15)
- MIR145 (microRNA 145)
- ITGA2 (integrin subunit alpha 2)
- DAND5 (DAN domain BMP antagonist family member 5)
- NODAL (nodal growth differentiation factor)
- SIX2 (SIX homeobox 2)
- SMO (smoothened, frizzled class receptor)
- HOXA11 (homeobox A11)
- FOXH1 (forkhead box H1)
- ITGB1 (integrin subunit beta 1)
- CITED2 (Cbp/p300 interacting transactivator with ED-rich tail 2)
- ITGA3 (integrin subunit alpha 3)
- NCLN (nicalin)
- BMPR2 (bone morphogenetic protein receptor type 2)
- TAF10 (TATA-box binding protein associated factor 10)
- KDM6B (lysine demethylase 6B)
- ITGB3 (integrin subunit beta 3)
- SCX (scleraxis bHLH transcription factor)
- ITGA8 (integrin subunit alpha 8)
- MSGN1 (mesogenin 1)
- SNAI1 (snail family transcriptional repressor 1)
- FOXC1 (forkhead box C1)
- TBX20 (T-box transcription factor 20)
- MESP1 (mesoderm posterior bHLH transcription factor 1)
- WLS (Wnt ligand secretion mediator)
- ZFP36L1 (ZFP36 like 1 zinc finger CCCH-type)
- PAX2 (paired box 2)
- KLF4 (KLF transcription factor 4)
- HMGA2 (high mobility group AT-hook 2)
- EYA2 (EYA transcriptional coactivator and phosphatase 2)
- SHH (sonic hedgehog signaling molecule)
- EOMES (eomesodermin)

Identifier: GO:0007498
Parent terms: is a tissue development; is a animal gross anatomical part developmental process
Child terms with annotated genes: axial mesoderm development (1); mesoderm morphogenesis (35); paraxial mesoderm development (3); lateral mesoderm development (12); mesendoderm development (4); intermediate mesoderm development (1)
